# Usp16

Organism: Mus musculus
Source: miEAA, TransmiR Transcription factors precursor

microRNAs (2):
- mmu-mir-6236
- mmu-mir-7237
